Organism: Caenorhabditis elegans
Source: Alliance of Genome Resources disease annotations
Evidence codes: IEA electronic annotation

Associated genes (4):
- ced-3 (Cell death protein 3 subunit p17): implicated via orthology, IEA based on Casp3 (Rno)
- eif-3.E (Eukaryotic translation initiation factor 3 subunit E): implicated via orthology, IEA based on Eif3e (Rno)
- hif-1 (Hypoxia-inducible factor 1;PAS domain-containing protein): implicated via orthology, IEA based on Epas1 (Rno)
- T09B4.8 (Alanine--glyoxylate aminotransferase 2, mitochondrial): implicated via orthology, IEA based on AGXT2 (Hsa)

Disease: intermittent claudication
A symptom complex characterized by pain and weakness in SKELETAL MUSCLE group associated with exercise, such as leg pain and weakness brought on by walking. Such muscle limpness disappears after a brief rest and is often relates to arterial STENOSIS; muscle ISCHEMIA; and accumulation of LACTATE.
Identifier: DOID:3669
Synonyms: Charcot's syndrome; intermittent vascular claudication
Parent terms: is a arteriosclerosis; is a Signs and Symptoms
